Organism: Homo sapiens
Source: Harmonizome dataset GO Biological Process Annotations 2023
Set type: biological process
Association: gene-biological process associations from curated gene annotations
Measurement: association by literature curation

Genes (8):
- ATM (ATM serine/threonine kinase)
- DYRK1A (dual specificity tyrosine phosphorylation regulated kinase 1A)
- ERN1 (endoplasmic reticulum to nucleus signaling 1)
- MAP2K2 (mitogen-activated protein kinase kinase 2)
- MARK3 (microtubule affinity regulating kinase 3)
- PIKFYVE (phosphoinositide kinase, FYVE-type zinc finger containing)
- PINK1 (PTEN induced kinase 1)
- RIPK1 (receptor interacting serine/threonine kinase 1)

Set: peptidyl-serine autophosphorylation
The phosphorylation by a protein of one or more of its own serine amino acid residues, or a serine residue on an identical protein. (Gene Ontology, GO_0036289)
Link: http://amigo.geneontology.org/amigo/term/GO_0036289
